Cell type: Basal forebrain cholinergic neuron (BFCN), Skin
Species: Homo sapiens
Database: CellMarker 2.0
Papers: Aging-relevant human basal forebrain cholinergic neurons as a cell model for Alzheimer's disease. Molecular neurodegeneration 2020 (PMID 33087140)
Tissue: Skin
Condition: normal

Marker genes (4):
- CHAT (choline O-acetyltransferase): review (PMID 33087140)
- ISL1 (ISL LIM homeobox 1): review (PMID 33087140)
- NGFR (nerve growth factor receptor): reported as p75NTR; review (PMID 33087140)
- SLC18A3 (solute carrier family 18 member A3): reported as VACHT; review (PMID 33087140)
